# structural constituent of cytoskeleton

Organism: Homo sapiens
Source: miEAA, miRPathDB GO Molecular function mature

microRNAs (3):
hsa-miR-200c-3p, hsa-miR-200b-3p, hsa-miR-1252-3p
